Organism: Homo sapiens
Source: Gene Ontology annotations
Aspect: molecular function
Evidence codes: IDA direct assay; IEA electronic annotation

Genes annotated directly (1):
- DUS3L: enables, IDA PMID:34556860; IEA

GO term: tRNA-dihydrouridine47 synthase activity
Catalysis of the reaction: a 5,6-dihydrouracil47 in tRNA + NAD(P) = H+ + a uracil47 in tRNA + NAD(P)H.
Identifier: GO:0102265
Parent terms: is a tRNA dihydrouridine synthase activity
